GO0007259 jak stat cascade
Mus musculus, miEAA, miRWalk GO mature

microRNAs (16):
- mmu-miR-223-3p
- mmu-let-7b-5p
- mmu-miR-19b-3p
- mmu-miR-466h-5p
- mmu-miR-106b-5p
- mmu-miR-20a-5p
- mmu-miR-375-3p
- mmu-miR-146a-5p
- mmu-mir-483
- mmu-miR-93-5p
- mmu-miR-9-5p
- mmu-miR-17-5p
- mmu-miR-483-5p
- mmu-miR-155-5p
- mmu-miR-106a-5p
- mmu-miR-340-5p
